guanosine phosphorylase activity
Sus scrofa, Gene Ontology annotations

Catalysis of the reaction: guanosine + phosphate = alpha-D-ribose 1-phosphate + guanine.

Identifier: GO:0047975
Parent terms: is a purine-nucleoside phosphorylase activity
Aspect: molecular function
Evidence codes: IEA electronic annotation

Genes annotated directly (1):
- LACC1 (laccase domain containing 1): enables, IEA
